Organism: Rattus norvegicus
Source: Rat Genome Database disease ontology annotations
Evidence codes: IEP expression pattern; ISO sequence orthology

Genes annotated directly (12):
- Adm (adrenomedullin): ISO PMID:11331218
- Btc (betacellulin): ISO PMID:10724350
- Cd40 (CD40 molecule): ISO PMID:17982058
- Cux1 (cut-like homeobox 1): disease progression, ISO PMID:25248790 | exacerbates, ISO PMID:25248790
- Cxcl12 (C-X-C motif chemokine ligand 12): ISO PMID:19013212
- Ins2 (insulin 2): ISO PMID:2565624; ISO PMID:8175958
- Men1 (menin 1): ISO from CTD PMID:17961653; ISO PMID:19208834; ISO PMID:20138042 | disease progression, ISO PMID:12941803
- Ncam1 (neural cell adhesion molecule 1): ISO PMID:8972754
- Rps15 (ribosomal protein S15): IEP PMID:3019805
- Slc2a2 (solute carrier family 2 member 2): ISO PMID:12114701; ISO PMID:8421107
- Tgfa (transforming growth factor alpha): ISO PMID:8712689
- Tgfb1 (transforming growth factor, beta 1): ISO PMID:18058603

Disease: insulinoma
A pancreatic cystadenoma that is characterized by the overproduction of insulin.
Identifier: DOID:3892
Synonyms: beta-cell adenoma; beta-cell adenomas; beta-cell tumor; insulinomas; insulinoma tumor suppressor gene locus; insulin-producing tumor of islet cells
Parent terms: is a pancreatic cystadenoma; is a Islet Cell Adenoma
